Organism: Homo sapiens
Source: Gene Ontology annotations
Aspect: biological process
Evidence codes: IBA biological aspect of ancestor; IDA direct assay; IEA electronic annotation; IMP mutant phenotype

Genes annotated directly (9):
- ARG2 (arginase 2): involved in, IEA
- CD274 (CD274 molecule): involved in, IDA PMID:24691993
- LGALS9 (galectin 9): involved in, IDA PMID:20209097; IBA
- LGALS9B (galectin 9B): involved in, IBA
- LGALS9C (galectin 9C): involved in, IBA
- TARM1 (T cell-interacting, activating receptor on myeloid cells 1): involved in, IBA
- TWSG1 (twisted gastrulation BMP signaling modulator 1): involved in, IDA PMID:17164348
- VSIR (V-set immunoregulatory receptor): involved in, IMP PMID:24691993
- XCL1 (X-C motif chemokine ligand 1): involved in, IDA PMID:10887101

GO term: negative regulation of CD4-positive, alpha-beta T cell proliferation
Any process that stops, prevents or reduces the frequency, rate or extent of CD4-positive, alpha-beta T cell proliferation.
Identifier: GO:2000562
Parent terms: is a negative regulation of alpha-beta T cell proliferation; is a negative regulation of CD4-positive, alpha-beta T cell activation; is a regulation of CD4-positive, alpha-beta T cell proliferation
Regulates: negatively regulates CD4-positive, alpha-beta T cell proliferation
